negative regulation of myoblast proliferation
Homo sapiens, Gene Ontology annotations

Any process that stops, prevents or reduces the frequency, rate or extent of myoblast proliferation.

Identifier: GO:2000818
Parent terms: is a negative regulation of cell population proliferation; is a regulation of myoblast proliferation
Regulates: negatively regulates myoblast proliferation
Child terms with annotated genes: negative regulation of cardiac muscle myoblast proliferation (3)
Aspect: biological process
Evidence codes: IDA direct assay; ISS sequence or structural similarity

Genes annotated directly (5):
- MIR133A1 (microRNA 133a-1): involved in, ISS
- MIR1-1 (microRNA 1-1): involved in, IDA (results in division of cardiac myoblast) PMID:20081117
- MIR133B (microRNA 133b): involved in, ISS
- MSTN (myostatin): involved in, ISS
- MIR499A (microRNA 499a): involved in, IDA (results in division of cardiac myoblast) PMID:20081117

Further genes annotated to more specific terms (3):
MIR134 MIR204 MIR10A
